microRNA set: positive regulation of cardiac muscle cell apoptotic process (GO:0010666)
Species: Homo sapiens
Database: miEAA, GO Annotations indirect mature

microRNAs (35):
- hsa-miR-3665
- hsa-miR-6743-5p
- hsa-miR-8082
- hsa-let-7a-5p
- hsa-miR-6870-5p
- hsa-miR-7-5p
- hsa-miR-4534
- hsa-miR-5698
- hsa-miR-6825-5p
- hsa-miR-6883-5p
- hsa-miR-92a-2-5p
- hsa-miR-4736
- hsa-miR-4472
- hsa-miR-1275
- hsa-miR-335-5p
- hsa-miR-4447
- hsa-miR-625-5p
- hsa-miR-484
- hsa-miR-5010-5p
- hsa-miR-4665-5p
- hsa-miR-1251-3p
- hsa-miR-4723-5p
- hsa-miR-505-5p
- hsa-miR-185-5p
- hsa-miR-149-3p
- hsa-miR-520f-3p
- hsa-miR-30c-5p
- hsa-miR-6721-5p
- hsa-miR-6785-5p
- hsa-miR-7111-5p
- hsa-miR-4728-5p
- hsa-miR-302c-3p
- hsa-miR-4688
- hsa-miR-4525
- hsa-miR-486-3p
